# P9/10R

Organism: Caenorhabditis elegans
Source: WormBase anatomy annotations

Cell of lineage ABprapapap, born in embryo, one of a group of postembryonic blast cells for ventral cord motorneurons, ventral hypodermis, vulva, male preanal ganglion; ventral hypodermis in L1.

Genes expressed here (9):
- egl-20 (Protein Wnt): WBPaper00003818
- plx-2 (Plexin-2): WBPaper00040551
- egl-18 (Putative transcription factor egl-18): WBPaper00004833
- elt-6 (Transcription factor elt-6): WBPaper00004833
- vab-1 (Ephrin receptor 1): WBPaper00040551
- nhr-2 (Nuclear hormone receptor family member nhr-2): uncertain, WBPaper00002779
- ten-1 (EGF-like domain-containing protein;Teneurin-1;Tox-GHH domain-containing protein): WBPaper00025239
- baz-2 (Bromodomain adjacent to zinc finger domain protein 2): WBPaper00003997
- hcp-3 (Histone H3-like centromeric protein hcp-3): uncertain, WBPaper00005281

Identifier: WBbt:0004411
Synonyms: ABprapapap
Parent terms: is a embryonic cell; is a ventral cord blast cell
